negative regulation of sister chromatid cohesion
Rattus norvegicus, Gene Ontology annotations

Any process that stops, prevents, or reduces the frequency, rate or extent of sister chromatid cohesion.

Identifier: GO:0045875
Synonyms: down regulation of sister chromatid cohesion; down-regulation of sister chromatid cohesion; downregulation of sister chromatid cohesion
Parent terms: is a regulation of sister chromatid cohesion; is a negative regulation of cell cycle process; is a negative regulation of chromosome organization
Regulates: negatively regulates sister chromatid cohesion
Child terms with annotated genes: negative regulation of maintenance of sister chromatid cohesion (4)
Aspect: biological process
Evidence codes: IEA electronic annotation; ISO sequence orthology

Genes annotated directly (2):
- Wapl (WAPL cohesin release factor): involved in, IEA; ISO
- Recql4 (RecQ like helicase 4): acts upstream of or within, ISO

Further genes annotated to more specific terms (4):
Trir Atrx Naa10 Tnks
